BMP6 (Homo sapiens): relations recorded in curated interaction databases

BMP6 interacts with ACVR1 (BioGRID) [PMID 18070108]; ACVR2A (BioGRID/HPRD) [PMID 10504300, 18070108]; ACVR2B (BioGRID) [PMID 10504300]; ANKRD50 (BioGRID) [PMID 33961781]; APPBP2 (BioGRID) [PMID 33961781]; BMPER (HPRD) [PMID 12897139]; BMPR1A (BioGRID/HPRD) [PMID 10504300, 18070108]; BMPR1B (BioGRID/HPRD) [PMID 10504300, 18070108]; BMPR2 (BioGRID/HPRD) [PMID 10504300, 11401330]; CHRDL2 (HPRD) [PMID 14660436]; CRIPTO (BioGRID) [PMID 28126904]; DDX39A (BioGRID) [PMID 32393512]; NCOA3 (HPRD) [PMID 10504300]; SMAD5 (HPRD) [PMID 10504300]; SNX1 (BioGRID) [PMID 33961781]; SNX2 (BioGRID) [PMID 33961781]; SNX6 (BioGRID) [PMID 33961781]; SOSTDC1 (HPRD) [PMID 14623234]; TGOLN2 (BioGRID) [PMID 35696571]; TNFAIP6 (IntAct) [PMID 18586671]; TRIM25 (BioGRID) [PMID 29117863].